Set: Alzheimer disease type 1
Species: Homo sapiens
Database: Enrichr library Rare Diseases AutoRIF ARCHS4 Predictions
Set type: genes associated with a disease
Resource: https://amp.pharm.mssm.edu/geneshot/

Genes (200):
ABHD12, ABR, ACP2, ACP5, ADGRB2, AGAP3, APBA1, APC2, APLP1, APLP2, APOC1, ARF3, ARHGEF10L, ARHGEF11, ARHGEF4, ARL8A, ASAH1, ASPNAT, ATP1A3, ATP6AP1, ATP6V0A1, ATP6V0C, ATP9A, ATRN, B3GAT1,
BRSK1, C1QA, C1QC, CADM3, CADM4, CALM3, CAPG, CCR5, CD14, CD163, CD276, CD68, CD81, CDC42BPB, CHMP4B, CLIP2, CLIP3, CLSTN3, CREG1, CTIF, CTNND2, CTSB, CTSD, CTSL, CTSZ,
CYP27A1, DAB2IP, DAGLA, DCLK1, DIRAS1, DLG4, DNAJB2, DNAJC5, DNM1, DOCK4, DPYSL3, DYNLL2, EMILIN2, EPB41L1, EPB41L3, FAIM2, FAM131B, FAM168A, FAM20C, FCGRT, FMNL2, FNIP2, FPR3, FTL, FUCA1,
GAA, GABBR1, GAS7, GDI1, GM2A, GNAO1, GNB1, GNS, GPNMB, GPRC5B, GRAMD1B, GRINA, GRN, HCN2, HPCAL4, HSD11B1, IFI30, IGSF8, KCNJ9, KCNQ2, KIAA0930, KIF1A, KIF1B, KIF3C, KIF5A,
LAMP1, LGI3, LGMN, LHFPL2, LILRB4, LIMK1, LMTK3, LSS, LYNX1, MAPK8IP1, MAPK8IP2, MAPRE3, MEGF8, MERTK, MMP19, MMP9, MRAS, MRO, MSR1, MTSS2, MTURN, NCDN, NCS1, NDFIP1, NDRG2,
NDRG4, NPC2, NPL, NPTXR, NRXN2, NSG2, NYAP1, OLFM2, OLFML2B, PDXK, PDZD4, PFKFB3, PI4K2A, PIP5K1C, PKD2L1, PLA2G7, PLD3, PLEKHM2, PPFIA3, PPP2R2C, PSAP, PSD, RAB20, RAB3A, RAB6B,
RAB7B, RASSF4, RGL1, RIMS3, RNASE1, RP5-1187M17.10, SCAMP5, SCARB1, SCARB2, SCD5, SEMA6B, SEPTIN3, SEZ6L2, SIRPA, SLAMF8, SLC15A3, SLC22A17, SLC26A11, SLC8A2, SLCO2B1, SNAP91, SORT1, SPHK1, SPTAN1, SPTBN4,
SRC, STAB1, STX1B, STXBP1, SV2A, SYN1, SYP, SYT11, TEF, THRA, TM4SF19, TMEM151B, TMEM59L, TMEM63B, TNS3, TOLLIP, TOM1, TP53INP2, TPPP, TREM2, TTYH3, TUBB4A, UNC13A, VSIG4, YWHAG
